Organism: Homo sapiens
Source: Harmonizome dataset ENCODE Transcription Factor Binding Site Profiles (part 3 of 3)
Set type: transcription factor binding site profile
Association: gene-transcription factor binding site profile associations by binding of transcription factor near transcription start site of gene in cell line
Measurement: transcription factor DNA-binding by ChIP-seq

Genes, continued:
PRDM1, PRDM13, PRDM16, PRDM4, PRDM6, PRDM8, PRDM9, PRDX1, PRDX3, PRDX5, PRDX6, PREB, PRELID1, PRELID2, PREP, PREX1, PRICKLE1, PRICKLE3, PRICKLE4, PRIM2, PRIMA1, PRIMPOL, PRKAA1, PRKAA2, PRKAB1,
PRKAB2, PRKAG1, PRKAG2, PRKAR1A, PRKAR2B, PRKCA, PRKCB, PRKCD, PRKCE, PRKCG, PRKCH, PRKCQ, PRKCSH, PRKCZ, PRKD1, PRKD2, PRKY, PRLHR, PRLR, PRMT1, PRMT2, PRMT2IP, PRMT3, PRMT5, PRND,
PRNP, PRNT, PROB1, PROC, PROCA1, PRODH2, PROKR1, PROM1, PROS1, PROSER2, PROX1, PROZ, PRPF18, PRPF38A, PRPF4, PRPF40A, PRPF40B, PRPF6, PRPH, PRPS1, PRPSAP1, PRR14, PRR14L, PRR16, PRR23B,
PRR23C, PRR5, PRR5-ARHGAP8, PRR7, PRRC2C, PRRG2, PRRT1, PRRT4, PRSS12, PRSS21, PRSS22, PRSS23, PRSS27, PRSS3, PRSS30P, PRSS33, PRSS35, PRSS38, PRSS41, PRSS48, PRSS50, PRSS56, PRTG, PRUNE1, PRXL2C,
PSCA, PSD3, PSD4, PSENEN, PSG1, PSG10P, PSG11, PSG2, PSG3, PSG5, PSG6, PSG7, PSG9, PSIP1, PSMA1, PSMA7, PSMB10, PSMB11, PSMB4, PSMB7, PSMC3IP, PSMC4, PSMC5, PSMD1, PSMD11,
PSMD14, PSMD3, PSMD5, PSMD6, PSMD8, PSMD9, PSMF1, PSMG2, PSMG3, PSMG4, PSORS1C2, PSRC1, PSTK, PSTPIP2, PTBP3, PTCD2, PTDSS2, PTEN, PTGDS, PTGER1, PTGR1, PTH2, PTH2R, PTHLH, PTK2,
PTK6, PTMA, PTMS, PTP4A1, PTP4A2, PTPA, PTPN11, PTPN14, PTPN18, PTPN6, PTPN9, PTPRA, PTPRCAP, PTPRD, PTPRE, PTPRF, PTPRJ, PTPRK, PTPRM, PTPRS, PTPRU, PTRHD1, PTTG1IP, PUM2, PURA,
PUS7L, PVRIG, PWWP2B, PXDC1, PXDNL, PXK, PXN, PXT1, PXYLP1, PYCR3, PYGB, PYGL, PYGO2, PYM1, PYROXD1, QDPR, QPCT, QPCTL, QRFP, QRICH1, QSER1, QTRT1, R3HCC1, R3HDM1, R3HDML,
RAB11A, RAB11FIP2, RAB11FIP3, RAB12, RAB13, RAB14, RAB1A, RAB1B, RAB23, RAB24, RAB26, RAB27A, RAB2B, RAB31, RAB32, RAB33B, RAB39B, RAB3A, RAB3GAP1, RAB3IP, RAB40C, RAB43, RAB4A, RAB5IF, RAB6A,
RAB8A, RABAC1, RABGEF1, RABGGTA, RAC3, RACK1, RAD21, RAD21-AS1, RAD21L1, RAD51D, RAD51L3-RFFL, RAD52, RAD54L, RADIL, RAG1, RAI1, RAI14, RALB, RALGAPA1, RALGAPB, RALGDS, RALGPS2, RALYL, RAMP1, RAN,
RANBP1, RANBP10, RANBP9, RAP1GAP, RAP1GAP2, RAP2A, RAP2C, RAPGEF3, RAPGEF6, RAPH1, RARS1, RASAL1, RASAL2, RASD1, RASGEF1A, RASGEF1C, RASGRF2, RASGRP1, RASGRP2, RASIP1, RASL11A, RASSF5, RASSF6, RASSF8, RAVER1,
RAVER2, RAX, RB1CC1, RBBP5, RBBP6, RBCK1, RBFA, RBIS, RBM10, RBM15, RBM15B, RBM17, RBM18, RBM19, RBM22, RBM24, RBM3, RBM34, RBM38, RBM39, RBM4, RBM45, RBM46, RBM47, RBM48,
RBM4B, RBM8A, RBPJ, RBPJL, RCAN2, RCC2, RCCD1, RCOR1, RCOR2, RCOR3, RCVRN, RDH10, RDH5, RDX, REEP4, REEP5, RELCH, RELL2, RELN, RELT, REPS1, RERG, RESF1, REST, RET,
RETREG2, REV1, REX1BD, REXO1, RFFL, RFK, RFPL2, RFPL3, RFX7, RFXAP, RGCC, RGL2, RGMA, RGMB, RGP1, RGPD5, RGPD8, RGS10, RGS2, RGS20, RGS3, RGS4, RGS6, RGS7BP, RGS9,
RHBDD2, RHCG, RHEB, RHOC, RHOF, RHOG, RHOJ, RHOQ, RHOT1, RHOT2, RHOV, RICTOR, RIF1, RIGI, RILP, RILPL1, RIMS3, RIMS4, RIN1, RIN2, RINL, RINT1, RIOK1, RIPK4, RIPOR3,
RMC1, RMDN1, RMRP, RNASE1, RNASE7, RNASE8, RND2, RND3, RNF122, RNF123, RNF126, RNF128, RNF139, RNF141, RNF144A, RNF146, RNF150, RNF152, RNF170, RNF187, RNF2, RNF207, RNF208, RNF213, RNF214,
RNF215, RNF216, RNF216P1, RNF224, RNF24, RNF39, RNF41, RNF43, RNF44, RNF7, RNLS, RNMT, RNPEP, RNPEPL1, RNU12, RNU4ATAC, RNU5D-1, RNU5E-1, ROBO2, ROBO3, ROBO4, ROCK1P1, ROM1, ROMO1, ROR1,
ROR2, RORC, RP9, RP9P, RPAP3, RPGR, RPIA, RPL10, RPL10A, RPL10L, RPL11, RPL13, RPL13AP3, RPL18A, RPL23AP82, RPL24, RPL26, RPL26L1, RPL27, RPL32, RPL32P3, RPL36, RPL36A, RPL36A-HNRNPH2, RPL38,
RPL39L, RPL41, RPL5, RPL7, RPLP0, RPN2, RPP14, RPP25, RPP25L, RPP30, RPP40, RPRM, RPRML, RPS14, RPS15, RPS17, RPS19, RPS19BP1, RPS20, RPS21, RPS26, RPS28, RPS29, RPS3A, RPS4X,
RPS5, RPS6KA1, RPS6KA5, RPSA, RPUSD2, RRAD, RRAGA, RRAGB, RRBP1, RRH, RRM2, RRP1, RRP12, RRP8, RRP9, RRS1, RSAD1, RSBN1L, RSF1, RSKR, RSL24D1, RSPH3, RSPH4A, RSPH6A, RSRP1,
RTCB, RTKN, RTL1, RTL10, RTL9, RTN2, RTN4, RTN4R, RTN4RL1, RTN4RL2, RTP3, RUBCN, RUFY2, RUFY4, RUNDC1, RUNX1T1, RUSC1-AS1, RUSC2, RUVBL2, RWDD1, RWDD3, RWDD4, RXFP3, RXRA, RYBP,
RYR2, RYR3, S100A1, S100A3, S100P, S1PR5, SAA3P, SAAL1, SACK1D, SACK1H, SAE1, SALL4, SAMD1, SAMD10, SAMD11, SAMD4A, SAMD4B, SAMD5, SAMD8, SAP25, SAR1B, SARAF, SARS2, SAT1, SATB2,
SATL1, SAV1, SAXO4, SAXO5, SAXO6, SBDSP1, SBF1, SBK2, SCAF1, SCAF11, SCAF8, SCAI, SCAMP1, SCAMP3, SCAND1, SCAND3, SCAP, SCARA5, SCARB1, SCARF2, SCARNA11, SCARNA16, SCARNA2, SCARNA20, SCG2,
SCGB1C1, SCGB2A1, SCGB2A2, SCGB3A1, SCMH1, SCML2, SCN2A, SCN3A, SCN3B, SCN5A, SCN8A, SCN9A, SCNN1A, SCNN1G, SCO1, SCO2, SCRIB, SCRN2, SCUBE2, SDC1, SDC2, SDF2L1, SDF4, SDHA, SDHAF1,
SDHAF2, SDHAF3, SDHAP3, SDHC, SDHD, SDK1, SDK2, SEBOX, SEC13, SEC14L1, SEC22A, SEC22C, SEC24B, SEC24B-AS1, SEC31A, SEC31B, SEC61A2, SEC62, SECISBP2, SECISBP2L, SECTM1, SEH1L, SEL1L3, SELENOM, SELENOS,
SELENOT, SELENOV, SELL, SEMA3C, SEMA3F, SEMA3G, SEMA4C, SEMA5A, SEMA5B, SEMA6A, SEMA6B, SENP3, SENP3-EIF4A1, SEPHS2, SEPT5-GP1BB, SEPTIN10, SEPTIN11, SEPTIN2, SEPTIN4, SEPTIN6, SEPTIN7, SEPTIN7P9, SEPTIN9, SERF2, SERGEF,
SERHL2, SERPINA11, SERPINA5, SERPINA7, SERPINB1, SERPINB9, SERPIND1, SERPINE1, SERPINE2, SERTAD1, SERTAD2, SERTAD3, SESN1, SETBP1, SETD1A, SETD1B, SETD2, SETD6, SETDB1, SETDB2, SEZ6L, SEZ6L2, SF3A2, SF3A3, SF3B6,
SFI1, SFMBT1, SFN, SFPQ, SFR1, SFRP4, SFRP5, SFT2D3, SFTPA2, SFXN2, SFXN3, SFXN5, SGCE, SGCZ, SGF29, SGMS1, SGMS2, SGO2, SGPL1, SGPP1, SGSM1, SGSM2, SGTA, SH2B1, SH2B3,
SH2D3A, SH2D3C, SH2D4A, SH2D5, SH2D6, SH3BGRL3, SH3BP4, SH3BP5L, SH3GL1, SH3GLB1, SH3GLB2, SH3KBP1, SH3PXD2A, SH3PXD2B, SH3RF1, SH3RF3, SHARPIN, SHB, SHBG, SHC1, SHC4, SHOC2, SHROOM1, SIAH2, SIGIRR,
SIGLECL1, SIK1, SIK2, SIK3, SINHCAF, SIPA1, SIRPD, SIRT4, SIRT5, SIX1, SIX5, SKI, SKIL, SLAIN2, SLC10A3, SLC11A2, SLC12A2, SLC12A4, SLC12A5, SLC12A9, SLC13A2, SLC13A5, SLC14A1, SLC14A2, SLC15A4,
SLC16A1, SLC16A14, SLC16A2, SLC16A3, SLC16A5, SLC16A6, SLC16A9, SLC17A1, SLC17A5, SLC17A9, SLC18A1, SLC18B1, SLC19A1, SLC19A2, SLC1A4, SLC1A5, SLC20A1, SLC22A11, SLC22A17, SLC22A23, SLC22A7, SLC22A8, SLC23A2, SLC23A3, SLC24A3,
SLC25A1, SLC25A10, SLC25A15, SLC25A17, SLC25A19, SLC25A22, SLC25A23, SLC25A24, SLC25A30, SLC25A34, SLC25A37, SLC25A38, SLC25A4, SLC25A42, SLC25A44, SLC25A45, SLC25A48, SLC25A5, SLC25A5-AS1, SLC25A51, SLC26A2, SLC26A4, SLC26A5, SLC26A6, SLC27A2,
SLC27A4, SLC28A1, SLC28A2, SLC29A1, SLC29A3, SLC2A10, SLC2A13, SLC2A3, SLC2A4, SLC2A4RG, SLC2A8, SLC30A1, SLC30A10, SLC30A3, SLC30A4, SLC30A5, SLC30A9, SLC31A2, SLC32A1, SLC33A2, SLC34A1, SLC35B1, SLC35B2, SLC35C1, SLC35E2A,
SLC35E4, SLC35F1, SLC35F3, SLC35G2, SLC36A1, SLC37A2, SLC37A4, SLC38A10, SLC38A2, SLC38A4, SLC38A5, SLC39A1, SLC39A13, SLC39A14, SLC39A3, SLC39A8, SLC43A2, SLC44A1, SLC44A3, SLC46A1, SLC46A2, SLC47A2, SLC48A1, SLC4A1, SLC4A2,
SLC4A3, SLC4A8, SLC4A9, SLC52A3, SLC5A10, SLC5A3, SLC5A5, SLC60A1, SLC60A2, SLC61A1, SLC66A3, SLC67A1-AS, SLC6A17, SLC6A2, SLC6A4, SLC6A6, SLC6A8, SLC6A9, SLC7A2, SLC7A5P2, SLC7A6, SLC7A7, SLC7A9, SLC9A1, SLC9A4,
SLC9A5, SLC9A7, SLC9A8, SLC9C1, SLC9D1, SLCO3A1, SLCO4C1, SLFN5, SLFNL1, SLIRP, SLIRP-OT1, SLIT1, SLIT3, SLITRK2, SLITRK5, SLURP1, SMAD2, SMAD3, SMAD4, SMAD7, SMAGP, SMARCA1, SMARCC2, SMARCD1, SMARCD2,
SMCO4, SMCP, SMG7, SMG7-AS1, SMIM12, SMIM13, SMIM29, SMIM3, SMIM45, SMIM5, SMIM7, SMIM8, SMNDC1, SMOC1, SMPD2, SMPD4, SMPDL3A, SMTN, SMTNL2, SMYD3, SMYD5, SNAI1, SNAI2, SNAI3, SNAPC4,
SNAPC5, SNAR-C4, SNAR-E, SNAR-G1, SNAR-G2, SNAR-H, SNAR-I, SNCB, SNHG11, SNHG20, SNHG5, SNHG7, SNORA13, SNORA17A, SNORA17B, SNORA24, SNORA37, SNORA6, SNORA70, SNORA71D, SNORA71E, SNORA7A, SNORA80B, SNORA84, SNORC,
SNORD111B, SNORD115-47, SNORD115-48, SNORD115-7, SNORD115-8, SNORD124, SNORD126, SNORD12C, SNORD139, SNORD1C, SNORD32A, SNORD33, SNORD34, SNORD35A, SNORD36A, SNORD36C, SNORD50A, SNORD50B, SNORD54, SNORD60, SNORD68, SNORD83A, SNORD83B, SNORD95, SNRPC,
SNRPD1, SNRPD2, SNRPE, SNTA1, SNTG1, SNUPN, SNW1, SNX10, SNX11, SNX13, SNX15, SNX17, SNX18, SNX19, SNX22, SNX25, SNX29P1, SNX3, SNX30, SNX33, SNX7, SOAT1, SOBP, SOCS1, SOCS2,
SOCS3, SOCS4, SOCS5, SOD2, SOD3, SOFU1, SOHLH1, SORCS2, SORCS3, SORL1, SORT1, SOS1, SOST, SOWAHC, SOX13, SOX17, SOX18, SOX21, SOX8, SOX9, SP1, SP4, SP5, SP8, SP9,
SPACDR, SPAG1, SPAG4, SPAG8, SPAG9, SPART-AS1, SPAST, SPATA17, SPATA2, SPATA20, SPATA24, SPATA2L, SPATA31E1, SPATA6, SPATA6L, SPATS2, SPDL1, SPECC1, SPECC1L, SPEF1, SPEF2, SPEG, SPG11, SPG7, SPHK1,
SPICE1, SPIDR, SPIN1, SPINK2, SPMIP4, SPMIP8, SPNS1, SPO11, SPOCD1, SPOCK1, SPOP, SPOPL, SPOUT1, SPP1, SPPL3, SPR, SPRED1, SPRR1B, SPRTN, SPRY1, SPRYD4, SPRYD7, SPSB2, SPSB4, SPTB,
SPTBN5, SPTLC2, SPTLC3, SPTSSB, SQLE, SQOR, SQSTM1, SRBD1, SRC, SRCIN1, SRD5A3, SREBF2, SRF, SRGAP1, SRGAP3, SRM, SRP54, SRP9, SRPK3, SRRM3, SRRM4, SRRM5, SRSF10, SRSF3, SRSF4,
SRSF8, SRSF9, SRXN1, SS18L1, SSBP1, SSBP3, SSBP4, SSH2, SSNA1, SSR4, SSRP1, SSTR1, SSTR5, SSU72, SSX2IP, ST13, ST13P4, ST3GAL2, ST3GAL5, ST6GAL1, ST6GALNAC2, ST6GALNAC4, ST8SIA1, ST8SIA5, STAG1,
STAG2, STAG3L4, STAM2, STAMBP, STAR, STARD10, STARD3, STARD7, STAT1, STAT6, STAU2, STBD1, STC2, STEAP1, STEAP1B, STEAP2, STIM1, STIM2, STING1, STIP1, STK10, STK11, STK17A, STK24, STK25,
STK26, STK3, STK32B, STK32C, STK38, STK38L, STK39, STK4, STKLD1, STMN3, STMP1, STN1, STOML1, STOML2, STON1, STON1-GTF2A1L, STPG1, STPG2, STRA13, STRA8, STRBP, STT3B, STUB1, STUM, STX10,
STX11, STX16, STX16-NPEPL1, STX1B, STX2, STX3, STX8, STXBP1, STXBP3, STXBP4, STYK1, STYXL1, SUB1, SUCLA2, SUDS3, SUFU, SUGCT, SUGP2, SUGT1, SUGT1P3, SULF2, SULT1A2, SULT6B1, SUMF2, SUN5,
SUOX, SUPT3H, SUPT4H1, SURF1, SURF2, SURF4, SUSD2, SUSD6, SV2B, SVBP, SVIL, SVIP, SWAP70, SYCE3, SYK, SYMPK, SYN1, SYN3, SYNE2, SYNGAP1, SYNGR1, SYNJ2, SYNM, SYNPO2, SYNRG,
SYPL2, SYS1, SYS1-DBNDD2, SYT12, SYT17, SYT7, SYT8, SYTL2, TAB1, TAB2, TACC2, TACC3, TACR1, TADA1, TADA2B, TAF10, TAF12, TAF13, TAF15, TAF1B, TAF1C, TAF3, TAF6L, TAF7, TAFA2,
TAFA3, TAFA4, TAGAP, TAGLN, TALDO1, TAMM41, TANGO6, TARBP1, TARS3, TAS1R1, TAS1R3, TAS2R38, TASOR2, TATDN1, TATDN2, TBC1D10A, TBC1D10B, TBC1D14, TBC1D16, TBC1D2, TBC1D20, TBC1D21, TBC1D22B, TBC1D24, TBC1D25,
TBC1D2B, TBC1D4, TBC1D8, TBC1D9, TBC1D9B, TBL1X, TBL2, TBR1, TBX1, TBX10, TBX18, TBX2, TBX21, TBX3, TBX6, TCAF1, TCAF2, TCAIM, TCAM1P, TCAP, TCEA2, TCEA3, TCEAL1, TCERG1, TCF12,
TCF3, TCF7L1, TCF7L2, TCFL5, TCHP, TCL1A, TCN2, TCP11, TCTN1, TCTN3, TDP1, TDP2, TDRD12, TDRD3, TDRD7, TDRKH, TEAD2, TEAD3, TEC, TECPR1, TECTA, TEDC1, TEDDM1, TEF, TEKT2,
TEKT4, TELO2, TEN1, TEN1-CDK3, TENT5A, TERC, TERF2, TESC, TESK1, TESMIN, TEX19, TEX22, TEX26, TEX261, TEX264, TEX35, TEX55, TF, TFAM, TFAP2C, TFAP4, TFE3, TFEB, TFIP11, TGFA,
TGFB1, TGFB1I1, TGFB3, TGFBI, TGFBR2, TGIF2, TGIF2-RAB5IF, TGM2, TH, THADA, THAP11, THAP12, THAP2, THAP3, THAP8, THBD, THBS1, THBS3, THEM4, THEM6, THOC2, THOC5, THRA, THRAP3, THRB,
THUMPD1, TICAM2, TIGD1, TIGD2, TIGD3, TIGD4, TIGD5, TIGD6, TIMCC, TIMM22, TIMM29, TIMM44, TIMM8B, TIMP2, TINCR, TINF2, TIPARP, TIPARP-AS1, TIPE2, TIPRL, TJP2, TK1, TK2, TLCD1, TLCD3B,
TLCD4-RWDD3, TLCD5, TLE1, TLE3, TLL2, TLN1, TLN2, TLR1, TLR10, TLR3, TLR6, TLR9, TM2D3, TM4SF18, TM4SF20, TM6SF2, TM7SF2, TM7SF3, TMBIM1, TMBIM4, TMBIM6, TMC4, TMC7, TMCC2, TMCC3,
TMCO1, TMCO4, TMCO6, TMED1, TMED3, TMEFF1, TMEFF2, TMEM102, TMEM105, TMEM106A, TMEM106B, TMEM106C, TMEM109, TMEM11, TMEM114, TMEM116, TMEM120A, TMEM120B, TMEM121, TMEM121B, TMEM123, TMEM127, TMEM129, TMEM131L, TMEM132E,
TMEM132E-DT, TMEM134, TMEM135, TMEM141, TMEM145, TMEM150A, TMEM150C, TMEM158, TMEM161A, TMEM167B, TMEM170A, TMEM175, TMEM178A, TMEM179B, TMEM18, TMEM184A, TMEM185B, TMEM191A, TMEM192, TMEM200B, TMEM200C, TMEM201, TMEM208, TMEM215, TMEM216,
TMEM217, TMEM219, TMEM221, TMEM223, TMEM229B, TMEM230, TMEM231, TMEM234, TMEM235, TMEM237, TMEM239, TMEM242, TMEM243, TMEM250, TMEM253, TMEM255A, TMEM255B, TMEM260, TMEM266, TMEM267, TMEM268, TMEM272, TMEM31, TMEM35B, TMEM38A,
TMEM39B, TMEM41A, TMEM41B, TMEM42, TMEM44, TMEM50A, TMEM50B, TMEM51, TMEM51-AS1, TMEM52, TMEM60, TMEM63A, TMEM63B, TMEM64, TMEM65, TMEM74B, TMEM80, TMEM82, TMEM92, TMEM95, TMOD1, TMOD4, TMPO, TMPRSS9, TMSB10,
TMSB15A, TMSB15B, TMT1B, TMTC1, TMTC2, TMTC4, TMX4, TNFAIP2, TNFAIP3, TNFAIP8, TNFAIP8L2-SCNM1, TNFRSF10D, TNFRSF11A, TNFRSF12A, TNFRSF13C, TNFRSF14, TNFRSF18, TNFRSF19, TNFRSF21, TNFRSF25, TNFRSF9, TNFSF13, TNFSF13B, TNIK, TNIP2,
TNK1, TNK2, TNNI2, TNNT2, TNNT3, TNR, TNS1, TNS2, TNS3, TOLLIP, TOM1L1, TOMM20L, TOMM22, TOMM40, TOMM40L, TOMM5, TOMM6, TOMM7, TONSL, TOP2A, TOPBP1, TOR1AIP1, TOR2A, TOR4A, TOX,
TOX3, TOX4, TP53, TP53BP1, TP53BP2, TP53I11, TP53I13, TP53I3, TP53INP2, TPBG, TPD52, TPD52L1, TPD52L2, TPGS1, TPGS2, TPH2, TPI1, TPM4, TPMT, TPPP3, TPR, TPRA1, TPRN, TPST1, TPT1,
TPTE2P6, TPX2, TRA2B, TRABD, TRABD2A, TRADD, TRAF1, TRAF4, TRAF6, TRAM1, TRAM1L1, TRAM2, TRAPPC1, TRAPPC10, TRAPPC11, TRAPPC12, TRAPPC14, TRAPPC2L, TRAPPC3, TRAPPC5, TRAPPC6A, TRAPPC6B, TRAPPC8, TREH, TREML4,
TREX1, TRH, TRIB1, TRIB2, TRIB3, TRIL, TRIM13, TRIM14, TRIM17, TRIM24, TRIM3, TRIM38, TRIM4, TRIM41, TRIM45, TRIM46, TRIM47, TRIM5, TRIM52, TRIM65, TRIM8, TRIO, TRIP10, TRIP13, TRIP4,
TRIR, TRMO, TRMT112, TRMT2A, TRPC1, TRPC3, TRPC4, TRPC4AP, TRPC7, TRPT1, TRPV2, TRRAP, TSACC, TSC2, TSC22D2, TSC22D3, TSEN2, TSEN34, TSEN54, TSFM, TSGA10, TSGA10IP, TSHR, TSKS, TSKU,
TSLIG3C, TSNAXIP1, TSPAN12, TSPAN15, TSPAN16, TSPAN17, TSPAN2, TSPAN33, TSPAN6, TSPOAP1, TSPYL1, TSPYL6, TSR1, TSR2, TSSC4, TTC13, TTC19, TTC21A, TTC21B, TTC22, TTC28-AS1, TTC3, TTC31, TTC32, TTC33,
TTC39A, TTC39B, TTC5, TTC7A, TTC7B, TTC9B, TTLL1, TTLL10, TTLL11, TTLL12, TTLL3, TTLL4, TTPAL, TTYH1, TUBA1B, TUBB2A, TUBB2B, TUBB4B, TUBBP5, TUBE1, TUBGCP2, TUBGCP3, TUBGCP4, TUBGCP6, TUFM,
TULP2, TUT4, TWF2, TWNK, TWSG1, TXNDC11, TXNDC16, TXNDC9, TXNL4A, TXNRD1, TXNRD2, TYRO3, TYSND1, TYW1B, TYW2, TYW3, TYW5, U2AF1, U2AF1L4, U2AF2, UBA6, UBAC1, UBAC2, UBAC2-AS1, UBALD1,
UBC, UBE2A, UBE2D1, UBE2D4, UBE2E3, UBE2F, UBE2F-SCLY, UBE2G1, UBE2G2, UBE2J2, UBE2K, UBE2L6, UBE2O, UBE2Q1, UBE2Q2P1, UBE2T, UBE2W, UBE2Z, UBE3A, UBE3D, UBE4B, UBFD1, UBIAD1, UBL7, UBOX5,
UBP1, UBQLN1, UBQLN3, UBQLN4, UBR2, UBR3, UBR5, UBR7, UBTD2, UBTF, UBXN1, UBXN10, UBXN2B, UBXN4, UCHL3, UCK1, UCK2, UCKL1, UGCG, UGDH, UGP2, UGT1A5, UGT2B15, UGT2B17, UIMC1,
ULBP3, ULK2, ULK3, UMODL1-AS1, UNC13D, UNC45A, UNC5B, UNC5CL, UNK, UNKL, UPB1, UPF1, UPF3A, UPK2, UPK3A, UQCC2, UQCC4, UQCR11, UQCRB, UQCRC1, UQCRH, UQCRQ, URB1, URB1-DT, URGCP,
URGCP-MRPS24, URI1, URM1, UROC1, USB1, USF2, USF3, USH1G, USO1, USP1, USP12, USP13, USP14, USP15, USP2, USP22, USP25, USP27X, USP3, USP32, USP38, USP4, USP42, USP43, USP47,
USP48, USP53, USP7, USPL1, UST, UTP14C, UTP23, UTP25, UTP3, UTP6, UTS2R, VAMP3, VAMP4, VANGL1, VASP, VAV1, VAV2, VBP1, VCF1, VCF2, VCL, VCP, VDAC1, VDR, VEGFA,
VEGFB, VEGFC, VEGFD, VEZT, VGLL2, VIP, VIPAS39, VIRMA, VIT, VKORC1, VMA22, VMO1, VNN1, VNN3P, VOPP1, VPS13A, VPS13C, VPS13D, VPS18, VPS25, VPS26A, VPS33A, VPS35, VPS35L, VPS36,
VPS37A, VPS37D, VPS4A, VPS54, VPS8, VSIG10L, VSIR, VSTM2B, VSTM2L, VSTM4, VSX1, VTA1, VTI1A, VTI1B, VTN, VTRNA1-1, VTRNA1-2, VWA2, VWCE, WAPL, WARS1, WARS2, WASF1, WASH2P, WASHC5,
WASL, WBP2, WBP4, WDFY3, WDFY3-AS2, WDHD1, WDR11, WDR18, WDR19, WDR25, WDR27, WDR3, WDR38, WDR41, WDR5, WDR6, WDR62, WDR70, WDR73, WDR82, WDR86, WDR88, WDR89, WDR90, WDR97,
WFDC10A, WFDC2, WFDC3, WFDC9, WHAMM, WIPF2, WIPF3, WIZ, WNK1, WNT1, WNT10B, WNT11, WNT2B, WNT3A, WNT4, WNT7A, WNT7B, WNT8A, WNT9A, WNT9B, WRAP53, WRAP73, WRNIP1, WSCD1, WSCD2,
WT1, WT1-AS, WWC1, WWC2, WWC2-AS2, WWC3, WWOX, WWTR1-AS1, XCR1, XDH, XIAP, XKR8, XKR9, XPNPEP3, XPR1, XRCC5, XRN2, XTBD1, XXYLT1, XYLB, YAF2, YAP1, YARS2, YBEY, YBX2,
YDJC, YIF1A, YIPF2, YJU2, YKT6, YLPM1, YME1L1, YOD1, YPEL2, YPEL5, YRDC, YTHDC2, YTHDF1, YTHDF2, YWHAG, YY1, ZAR1L, ZBBX, ZBED1, ZBED11, ZBED3, ZBTB11, ZBTB17, ZBTB21, ZBTB33,
ZBTB34, ZBTB39, ZBTB4, ZBTB42, ZBTB44, ZBTB45, ZBTB47, ZBTB48, ZBTB7B, ZC3H10, ZC3H12A, ZC3H12C, ZC3H12D, ZC3H13, ZC3H14, ZC3H6, ZC3H7A, ZC3H7B, ZC3HAV1, ZC3HAV1L, ZC4H2, ZCCHC12, ZCCHC18, ZCCHC3, ZCCHC4,
ZCCHC9, ZDHHC1, ZDHHC13, ZDHHC14, ZDHHC16, ZDHHC18, ZDHHC2, ZDHHC22, ZDHHC5, ZDHHC6, ZDHHC7, ZDHHC8, ZDHHC8BP, ZEB1, ZEB1-AS1, ZEB2, ZEB2-AS1, ZER1, ZFAND4, ZFAND5, ZFAND6, ZFAS1, ZFC3H1, ZFHX3, ZFP14,
ZFP36L1, ZFP36L2, ZFP42, ZFP62, ZFP64, ZFP91, ZFP91-CNTF, ZFPM1, ZFTA, ZFTRAF1, ZFX, ZFY, ZFYVE16, ZFYVE28, ZFYVE9, ZGPAT, ZGRF1, ZHX1, ZHX1-C8orf76, ZHX2, ZIC2, ZIK1, ZIM2, ZKSCAN1, ZMIZ1,
ZMYM2, ZMYM3, ZMYM4, ZMYND10, ZNF114, ZNF133, ZNF140, ZNF142, ZNF180, ZNF185, ZNF20, ZNF205, ZNF212, ZNF219, ZNF221, ZNF234, ZNF236, ZNF25, ZNF250, ZNF251, ZNF256, ZNF266, ZNF268, ZNF274, ZNF280A,
ZNF280B, ZNF280C, ZNF281, ZNF282, ZNF284, ZNF3, ZNF318, ZNF319, ZNF324, ZNF337, ZNF34, ZNF341, ZNF346, ZNF354A, ZNF383, ZNF384, ZNF385D, ZNF398, ZNF416, ZNF417, ZNF425, ZNF429, ZNF433, ZNF436, ZNF436-AS1,
ZNF438, ZNF439, ZNF440, ZNF442, ZNF443, ZNF446, ZNF449, ZNF460, ZNF487, ZNF491, ZNF503, ZNF503-AS1, ZNF503-AS2, ZNF511, ZNF526, ZNF544, ZNF548, ZNF551, ZNF552, ZNF554, ZNF555, ZNF559, ZNF559-ZNF177, ZNF566, ZNF568,
ZNF572, ZNF576, ZNF580, ZNF581, ZNF582, ZNF584, ZNF589, ZNF592, ZNF593, ZNF594, ZNF598, ZNF607, ZNF611, ZNF613, ZNF616, ZNF618, ZNF620, ZNF627, ZNF638, ZNF639, ZNF652, ZNF664, ZNF664-RFLNA, ZNF670, ZNF670-ZNF695,
ZNF674, ZNF684, ZNF687, ZNF691, ZNF692, ZNF696, ZNF697, ZNF7, ZNF70, ZNF700, ZNF703, ZNF706, ZNF737, ZNF746, ZNF747, ZNF761, ZNF763, ZNF765, ZNF767P, ZNF768, ZNF77, ZNF772, ZNF775, ZNF777, ZNF778,
ZNF781, ZNF783, ZNF785, ZNF786, ZNF787, ZNF788P, ZNF792, ZNF808, ZNF813, ZNF814, ZNF821, ZNF827, ZNF829, ZNF833P, ZNF839, ZNF843, ZNF853, ZNF860, ZNF878, ZNF890P, ZNFX1, ZNHIT1, ZNHIT2, ZNHIT6, ZNRD2,
ZNRF1, ZNRF2, ZPBP, ZRANB2, ZRANB3, ZSCAN10, ZSCAN12, ZSCAN2, ZSCAN20, ZSCAN21, ZSCAN25, ZSCAN29, ZSWIM6, ZSWIM7, ZW10, ZXDC, ZYG11A, ZYX, ZZZ3

Gene list: CTCF_HepG2_hg19_2
